Organism: Candida albicans SC5314
Source: Gene Ontology annotations
Aspect: biological process
Evidence codes: IBA biological aspect of ancestor; IMP mutant phenotype

Genes annotated directly (3):
- CAALFM_C604100WA (phosphatidylinositol-binding protein): involved in, IBA
- TCB1: acts upstream of or within, IMP PMID:36445092 | involved in, IBA
- TCB3: acts upstream of or within, IMP PMID:36445092 | involved in, IBA

Further genes annotated to more specific terms (3):
- CAALFM_C104200CA (nucleoporin)
- CAALFM_C208160CA (uncharacterized protein)
- NAG6 (dynamin-like GTPase)

GO term: endoplasmic reticulum membrane organization
A process that is carried out at the cellular level which results in the assembly, arrangement of constituent parts, or disassembly of an endoplasmic reticulum membrane.
Identifier: GO:0090158
Synonyms: endoplasmic reticulum membrane organisation
Parent terms: is a membrane organization; part of endoplasmic reticulum organization
Child terms with annotated genes: endoplasmic reticulum membrane fusion (1); endoplasmic reticulum tubular network membrane organization (2)
